Disease: nutritional deficiency disease
Species: Drosophila melanogaster
Database: Alliance of Genome Resources disease annotations
Description: A nutrition disease that is characterized by deficiency of a nutritional element, such as a vitamin, mineral, carbohydrate, protein, fat, or general energy content.
Identifier: DOID:5113
Synonyms: deficiency disease; deficiency diseases
Parent terms: is a Malnutrition
Child terms with annotated genes: Keshan disease (7); primary hypomagnesemia (4); iron deficiency anemia (12); protein-energy malnutrition (8); riboflavin deficiency (1); Avitaminosis (96); Protein Deficiency (8)
Evidence codes: IEA electronic annotation

Associated genes (50):
- CAH9 (Carbonic anhydrase 9): marker via orthology, IEA based on Ca14 (Rno)
- CAH8 (Carbonic anhydrase 8): marker via orthology, IEA based on Ca14 (Rno)
- CAH7 (Carbonic anhydrase 7): marker via orthology, IEA based on Ca14 (Rno)
- Irp-1B (Iron regulatory protein 1B): marker via orthology, IEA based on Ireb2 (Rno)
- Hr96 (Hormone receptor-like in 96): marker via orthology, IEA based on VDR (Hsa) | implicated via orthology, IEA based on VDR (Hsa)
- sad (shadow): marker via orthology, IEA based on Cyp24a1 (Rno)
- Zip99C (Zinc/iron regulated transporter-related protein 99C): marker via orthology, IEA based on Slc39a13 (Rno)
- Cyp12e1 (Cytochrome P450 12e1): implicated via orthology, IEA based on CYP27B1 (Hsa) | marker via orthology, IEA based on CYP24A1 (Hsa), CYP27B1 (Hsa), Cyp24a1 (Rno)
- CG10621 (uncharacterized protein): marker via orthology, IEA based on Mtr (Rno)
- Cyp12c1 (Cytochrome P450 12c1): implicated via orthology, IEA based on CYP27B1 (Hsa) | marker via orthology, IEA based on CYP24A1 (Hsa), CYP27B1 (Hsa), Cyp24a1 (Rno)
- Hr38 (Hormone receptor-like in 38): marker via orthology, IEA based on Nr4a2 (Rno)
- St3 (Sulfotransferase 3): marker via orthology, IEA based on Sult2a1 (Rno)
- Cyp4d20 (Cytochrome P450 4d20): marker via orthology, IEA based on Cyp4a2 (Rno)
- Sod1 (Superoxide dismutase 1): marker via orthology, IEA based on Sod1 (Rno)
- InR (Insulin-like receptor): marker via orthology, IEA based on Insr (Rno)
- SREBP (Sterol regulatory element binding protein): marker via orthology, IEA based on Srebf2 (Rno)
- mdy (midway): marker via orthology, IEA based on Dgat1 (Rno)
- Cyp18a1 (Cytochrome P450 18a1): marker via orthology, IEA based on CYP2R1 (Hsa), Cyp2c11 (Rno) | implicated via orthology, IEA based on CYP2R1 (Hsa)
- Cyp303a1 (Cytochrome P450 303a1): marker via orthology, IEA based on Cyp2c11 (Rno)
- Cyp12a4 (Cytochrome P450 12a4): implicated via orthology, IEA based on CYP27B1 (Hsa) | marker via orthology, IEA based on CYP24A1 (Hsa), CYP27B1 (Hsa), Cyp24a1 (Rno)
- St1 (Sulfotransferase 1): marker via orthology, IEA based on Sult2a1 (Rno)
- CG7560 (uncharacterized protein): marker via orthology, IEA based on Mthfr (Rno)
- LpR1 (Lipophorin receptor 1): marker via orthology, IEA based on Ldlr (Rno)
- Cyp12d1-p (Cytochrome P450 12d1 proximal): implicated via orthology, IEA based on CYP27B1 (Hsa) | marker via orthology, IEA based on CYP24A1 (Hsa), CYP27B1 (Hsa), Cyp24a1 (Rno)
- Bhmt (Betaine-homocysteine S-methyltransferase): marker via orthology, IEA based on Mtr (Rno)
- Irp-1A (Iron regulatory protein 1A): marker via orthology, IEA based on Ireb2 (Rno)
- Sod3 (Superoxide dismutase 3): marker via orthology, IEA based on Sod1 (Rno)
- CG31495 (uncharacterized protein): marker via orthology, IEA based on Nsf (Rno)
- CAH1 (Carbonic anhydrase 1): marker via orthology, IEA based on Ca2 (Rno)
- Cyp12d1-d (Cytochrome P450 12d1 distal): implicated via orthology, IEA based on CYP27B1 (Hsa) | marker via orthology, IEA based on CYP24A1 (Hsa), CYP27B1 (Hsa), Cyp24a1 (Rno)
- phtm (phantom): marker via orthology, IEA based on Cyp2c11 (Rno)
- Ae2 (Anion exchanger 2): marker via orthology, IEA based on Slc4a1 (Rno)
- mt:Cyt-b (mitochondrial Cytochrome b): marker via orthology, IEA based on Mt-cyb (Rno)
- Cyp305a1 (Cytochrome P450 305a1): marker via orthology, IEA based on Cyp2c11 (Rno)
- Cyp301a1 (Cytochrome P450 301a1): implicated via orthology, IEA based on CYP27B1 (Hsa) | marker via orthology, IEA based on CYP24A1 (Hsa), CYP27B1 (Hsa), Cyp24a1 (Rno)
- LpR2 (Lipophorin receptor 2): marker via orthology, IEA based on Ldlr (Rno)
- Hmgcr (HMG Coenzyme A reductase): marker via orthology, IEA based on Hmgcr (Rno)
- ZnT35C (Zinc transporter 35C): marker via orthology, IEA based on Slc30a3 (Rno) | implicated via orthology, IEA based on SLC30A2 (Hsa)
- Cyp12b2 (Cytochrome P450 12b2): implicated via orthology, IEA based on CYP27B1 (Hsa) | marker via orthology, IEA based on CYP24A1 (Hsa), CYP27B1 (Hsa), Cyp24a1 (Rno)
- ZnT33D (Zinc transporter 33D): implicated via orthology, IEA based on SLC30A2 (Hsa) | marker via orthology, IEA based on Slc30a3 (Rno)
- Cyp4d21 (Cytochrome P450 4d21): marker via orthology, IEA based on Cyp4a2 (Rno)
- Cyp12a5 (Cytochrome P450 12a5): marker via orthology, IEA based on CYP24A1 (Hsa), CYP27B1 (Hsa), Cyp24a1 (Rno) | implicated via orthology, IEA based on CYP27B1 (Hsa)
- Cyp49a1 (Cytochrome P450 49a1): marker via orthology, IEA based on CYP24A1 (Hsa), CYP27B1 (Hsa), Cyp24a1 (Rno) | implicated via orthology, IEA based on CYP27B1 (Hsa)
- Cyp304a1 (Cytochrome P450 304a1): marker via orthology, IEA based on Cyp2c11 (Rno)
- Agxt (Alanine-glyoxylate aminotransferase): marker via orthology, IEA based on Agxt (Rno)
- CAH6 (Carbonic anhydrase 6): marker via orthology, IEA based on Ca14 (Rno)
- LBR (Lamin B receptor): implicated via orthology, IEA based on DHCR7 (Hsa)
- Nadsyn (NAD synthetase): implicated via orthology, IEA based on NADSYN1 (Hsa)
- Cbs (Cystathionine beta-synthase): marker via orthology, IEA based on Cbs (Rno)
- comt (comatose): marker via orthology, IEA based on Nsf (Rno)

Further genes annotated to more specific terms (102):
Cyp6a20, Nepl7, COX4L, CG10026, Gpxl, Cyp9c1, Nep1, Cyp6a19, Cyp4d1, Cyp6a17, Nepl15, Alp2, spok, Tsf2, Alp8, CG30344, Cyp6a8, Nepl12, CG42514, Cyp9h1, CG15890, Cyp6v1, Zw, Alp7, GluRIA,
Cyp9b2, Tcs3, Tip60, phu, uex, Ahcy, Nepl19, RagC-D, Prx2, CG6574, Cyp6a16, Cyp312a1, CG17036, ItgaPS4, Mvl, CG8008, Prx1, Alp9, Cyp6d5, GC, spo, Alp1, Sod2, Cyp9f3, Cyp6a9,
ATP7, Cyp6d2, Alp12, CG8046, CG3556, CG14694, CG7140, Cyp9f2, Nep3, Cyp4p1, Cth, Cyp6w1, Alp6, CG15553, Cyp4g1, CG30345, Rift, Nmdar2, Appl, ClC-c, Alp10, Cyp6a23, Alp5, GluRIB, Alp4,
Cyp6a14, CG12118, Nep4, Cyp6g2, Cyp9b1, scb, Trpm, Cyp6a13, Cyp6a18, CG31145, Cyp4ad1, Atpalpha, Ace, Cyp6d4, mnb, Cyp4d2, Hcf, Cyp6g1, MBD-like, kay, CG34448, Nepl21, tsr, Alp11, CG14882,
Calr, glob1
